Organism: Xenopus laevis
Source: Gene Ontology annotations
Aspect: biological process
Evidence codes: IEA electronic annotation; IMP mutant phenotype

Genes annotated directly (3):
- sox17a.L (SRY-box 17 alpha L homeolog): acts upstream of or within, IMP PMID:11091074; IMP PMID:11124113; IMP PMID:11518513; IMP PMID:12798301; 5 more
- sox17a.S (SRY-box alpha 17 S homeolog): acts upstream of or within, IMP PMID:15302595; IMP PMID:16651540
- sox17b.S (SRY (sex determining region Y)-box 17 beta, gene 1 S homeolog): acts upstream of or within, IMP PMID:10549281; IMP PMID:11091074; IMP PMID:15157240; IMP PMID:15163629; 6 more

Genes annotated directly: acts upstream of or within, IEA (5):
bix1.2.S, bix1.3.L, bix1.3.S, bix1.L, bix1.S

Further genes annotated to more specific terms (5):
eomes.L, insm1.L, lhx1.L, sox7.L, tbx20.L

GO term: endoderm development
The process whose specific outcome is the progression of the endoderm over time, from its formation to the mature structure. The endoderm is the innermost germ layer that develops into the gastrointestinal tract, the lungs and associated tissues.
Identifier: GO:0007492
Parent terms: is a tissue development; is a animal gross anatomical part developmental process
Child terms with annotated genes: endoderm formation (6)
